Twist2 (twist basic helix-loop-helix transcription factor 2) (part 1 of 3)
Mus musculus, TFLink, small- and large-scale evidence

Targets (9282):
1500011B03Rik, 1700001O22Rik, 1700010I14Rik, 1700020L13Rik, 1700064H15Rik, 1700069L16Rik, 1810024B03Rik, 1810062G17Rik, 2010315B03Rik, 2210016L21Rik, 2310009B15Rik, 2310022A10Rik, 2310061I04Rik, 2510039O18Rik, 2610008E11Rik, 2610021A01Rik, 2700049A03Rik, 2810408A11Rik, 2900092C05Rik, 3110001I22Rik, 3300002I08Rik, 4930404H24Rik, 4930503L19Rik, 4930519G04Rik, 4930519P11Rik,
4930522L14Rik, 4930524J08Rik, 4930583I09Rik, 4931422A03Rik, 4933408J17Rik, 4933415A04Rik, 4933424G06Rik, 6430548M08Rik, 6430550D23Rik, 6820408C15Rik, 9030612E09Rik, 9130008F23Rik, 9130213A22Rik, 9330159F19Rik, 9430015G10Rik, 9530068E07Rik, A3galt2, A430033K04Rik, A4galt, A530084C06Rik, A630095N17Rik, A730015C16Rik, A730061H03Rik, A830005F24Rik, A930003A15Rik,
A930004D18Rik, A930033H14Rik, Aaas, Aacs, Aadat, Aagab, Aak1, Aamdc, Aamp, Aanat, Aar2, Aars1, Aars2, Aarsd1, Aasdhppt, Aatf, Aatk, Abca1, Abca17, Abca2, Abca3, Abca4, Abca5, Abca6, Abca7,
Abca8b, Abca9, Abcb10, Abcb1a, Abcb6, Abcb7, Abcb8, Abcb9, Abcc1, Abcc10, Abcc4, Abcc5, Abcd2, Abcd4, Abcf1, Abcf3, Abcg2, Abcg4, Abhd10, Abhd11, Abhd12, Abhd14a, Abhd14b, Abhd16a, Abhd16b,
Abhd17a, Abhd17c, Abhd18, Abhd2, Abhd3, Abhd4, Abhd8, Abi1, Abi2, Abi3bp, Abl1, Abl2, Ablim1, Ablim2, Ablim3, Abr, Abra, Abraxas1, Abraxas2, Abt1, Abtb3, Acaa1a, Acaa2, Acaca, Acacb,
Acad10, Acad11, Acad12, Acad8, Acad9, Acadl, Acadm, Acads, Acadsb, Acadvl, Acap3, Acat2, Acbd3, Acbd4, Acbd5, Acbd6, Acbd7, Accs, Acd, Ache, Acin1, Ackr3, Ackr4, Acly, Aco2,
Acot13, Acot2, Acot7, Acot8, Acot9, Acox1, Acox3, Acp2, Acp6, Acsbg1, Acsf3, Acsl1, Acsl3, Acsl6, Acss2, Acss3, Actb, Actg1, Actn3, Actn4, Actr1a, Actr1b, Actr2, Actr3, Actr6,
Actrt3, Acvr1, Acvr2a, Acvr2b, Acvrl1, Acy1, Acyp1, Adam11, Adam15, Adam18, Adam19, Adam32, Adam33, Adam5, Adamts1, Adamts10, Adamts13, Adamts17, Adamts5, Adamts6, Adamts8, Adamtsl2, Adamtsl3, Adamtsl5, Adap1,
Adap2, Adar, Adat1, Adat3, Adck1, Adck2, Adck5, Adcy10, Adcy6, Adcy7, Adcy8, Adcy9, Add1, Add3, Adgb, Adgra1, Adgrb1, Adgre5, Adgrg1, Adgrg6, Adgrl1, Adgrl3, Adh4, Adipor1, Adnp,
Adnp2, Ado, Adora2a, Adora2b, Adpgk, Adprh, Adprhl1, Adprm, Adprs, Adra1b, Adra1d, Adra2b, Adrm1, Adsl, Adss2, Aebp1, Aebp2, Aen, Afap1l2, Afdn, Aff1, Aff2, Afg1l, Afg2a, Afg3l1,
Afmid, Afp, Agap1, Agap3, Agbl2, Agbl3, Agbl5, Agfg1, Aggf1, Agk, Agl, Ago1, Ago2, Ago3, Agpat1, Agpat3, Agpat4, Agps, Agrn, Agtpbp1, Agtr1b, Agtrap, Ahctf1, Ahcy, Ahcyl1,
Ahcyl2, Ahdc1, Ahi1, Ahnak, Ahsa1, Ahsa2, AI854703, AI987944, Aida, Aif1l, Aifm2, Aimp1, Aimp2, Aip, Airim, Ajm1, Ajuba, Ak1, Ak2, Ak5, Ak6, Ak8, Ak9, Akain1, Akap1,
Akap10, Akap11, Akap12, Akap13, Akap4, Akap7, Akap8, Akap9, Akirin2, Akr1a1, Akr1b1, Akr1b10, Akr1b8, Akr1c14, Akr1e1, Akt1, Akt1s1, Akt2, Akt3, Aktip, Alad, Alcam, Aldh16a1, Aldh18a1, Aldh1a1,
Aldh1a2, Aldh1a7, Aldh1l1, Aldh1l2, Aldh3a1, Aldh3a2, Aldh3b1, Aldh3b2, Aldh4a1, Aldh7a1, Aldoa, Aldob, Alg1, Alg10, Alg11, Alg12, Alg14, Alg2, Alg3, Alg5, Alg6, Alg8, Alg9, Alkbh1, Alkbh2,
Alkbh3, Alkbh4, Alkbh6, Alkbh7, Alkbh8, Alms1, Alox12b, Aloxe3, Alpi, Alpk2, Alpl, Als2, Alyref2, Amacr, Ambp, Ambra1, Amd1, Amdhd1, Amdhd2, Amhr2, Amigo1, Amigo3, Ammecr1, Amn1, Amot,
Amotl1, Amotl2, Ampd2, Ampd3, Amy1, Amz1, Amz2, Anapc1, Anapc10, Anapc16, Anapc2, Anapc4, Anapc5, Anapc7, Ang, Angel1, Angel2, Angpt1, Angpt4, Angptl2, Angptl4, Ank, Ank1, Ank2, Ank3,
Ankef1, Ankhd1, Ankk1, Ankle1, Ankle2, Ankrd1, Ankrd10, Ankrd13a, Ankrd13b, Ankrd13d, Ankrd17, Ankrd2, Ankrd23, Ankrd24, Ankrd26, Ankrd28, Ankrd34a, Ankrd35, Ankrd37, Ankrd39, Ankrd40, Ankrd42, Ankrd44, Ankrd50, Ankrd6,
Anks1, Anks1b, Anks3, Anks6, Ankzf1, Ano1, Ano10, Ano3, Ano5, Ano6, Ano7, Ano8, Anp32a, Anp32e, Anpep, Antkmt, Antxr2, Anxa1, Anxa2, Anxa3, Anxa5, Anxa6, Aoc1l1, Aox1, Aox3,
Aox4, Ap1ar, Ap1b1, Ap1g1, Ap1s2, Ap2a1, Ap2a2, Ap2b1, Ap2s1, Ap3d1, Ap3s1, Ap3s2, Ap4b1, Ap4m1, Ap5z1, Apba1, Apba3, Apbb2, Apbb3, Apc, Apc2, Apcdd1, Apeh, Apela, Apex2,
Aph1a, Aph1b, Api5, Aplf, Apmap, Apobec1, Apobec3, Apobr, Apod, Apol11b, Apol6, Apol9a, Apol9b, Apon, Apoo, Apool, App, Appl1, Appl2, Aprt, Aptx, Aqp11, Aqp7, Aqr, Ar,
Araf, Arap1, Arap2, Arap3, Arb2a, Arcn1, Areg, Arel1, Arf1, Arf2, Arf4, Arf5, Arf6, Arfgap1, Arfgap2, Arfgef1, Arfip1, Arfip2, Arglu1, Arhgap1, Arhgap10, Arhgap11a, Arhgap12, Arhgap18, Arhgap21,
Arhgap22, Arhgap23, Arhgap24, Arhgap26, Arhgap28, Arhgap29, Arhgap33, Arhgap4, Arhgap40, Arhgap42, Arhgap44, Arhgap6, Arhgap8, Arhgdib, Arhgdig, Arhgef1, Arhgef10, Arhgef10l, Arhgef18, Arhgef19, Arhgef2, Arhgef28, Arhgef6, Arhgef7, Arhgef9,
Arid1a, Arid2, Arid3a, Arid4a, Arid4b, Arid5b, Arih1, Ark2n, Arl1, Arl10, Arl13b, Arl14ep, Arl2bp, Arl3, Arl4a, Arl4c, Arl4d, Arl5a, Arl5b, Arl6, Arl6ip1, Arl6ip4, Arl6ip5, Arl8a, Arl8b,
Armc10, Armc12, Armc2, Armc5, Armc6, Armc7, Armc8, Armc9, Armcx1, Armcx5, Arnt, Arpc1a, Arpc1b, Arpc2, Arpc3, Arpc4, Arpc5, Arpin, Arpp19, Arpp21, Arrb1, Arrdc1, Arrdc2, Arrdc3, Arrdc4,
Arsa, Arsg, Arsi, Arsk, Art3, Art4, Art5, Arv1, Arvcf, Asap1, Asap2, Asap3, Asb1, Asb10, Asb12, Asb15, Asb2, Asb3, Asb4, Asb5, Asb6, Asb7, Asb9, Ascc1, Ascc2,
Ascc3, Ascl5, Asf1a, Asf1b, Asgr1, Ash2l, Asic3, Asic4, Asl, Asns, Asnsd1, Aspa, Asph, Asphd1, Asphd2, Asprv1, Aspscr1, Asrgl1, Ass1, Aste1, Astl, Asxl1, Asxl2, Atad1, Atad2,
Atad2b, Atad3a, Atad5, Atat1, Ate1, Atf1, Atf2, Atf3, Atf4, Atf5, Atf6, Atf6b, Atf7, Atf7ip, Atg101, Atg12, Atg14, Atg16l1, Atg16l2, Atg2a, Atg2b, Atg4a, Atg4c, Atg4d, Atg7,
Atg9a, Atg9b, Atic, Atl1, Atl2, Atl3, Atm, Atmin, Atn1, Atoh8, Atosa, Atosb, Atox1, Atp10d, Atp11b, Atp11c, Atp13a2, Atp13a3, Atp1a1, Atp1a3, Atp1b3, Atp23, Atp2a2, Atp2b1, Atp2b4,
Atp2c1, Atp2c2, Atp5f1a, Atp5f1b, Atp5f1d, Atp5f1e, Atp5mc1, Atp5mc2, Atp5mc3, Atp5mf, Atp5mg, Atp5mk, Atp5pb, Atp5pd, Atp5pf, Atp5po, Atp6ap1, Atp6ap2, Atp6v0a1, Atp6v0a2, Atp6v0b, Atp6v0c, Atp6v0d2, Atp6v0e, Atp6v1a,
Atp6v1b2, Atp6v1c1, Atp6v1d, Atp6v1f, Atp6v1g2, Atp6v1h, Atp7a, Atp7b, Atp8b2, Atp8b5, Atp9b, Atpaf1, Atpsckmt, Atraid, Atrip, Atrn, Atrnl1, Atxn1, Atxn10, Atxn1l, Atxn2, Atxn3, Atxn7l1, Atxn7l3b, Auh,
Aunip, Aurka, Aurkaip1, Aurkb, Auts2, Avl9, Avpi1, Axdnd1, Axin1, Axl, Azi2, Azin1, Azin2, B230217C12Rik, B230307C23Rik, B3galnt1, B3galnt2, B3galt2, B3gat3, B3glct, B3gnt2, B3gnt5, B3gnt9, B4galnt1, B4galt2,
B4galt3, B4galt4, B4galt5, B4gat1, B9d1, B9d2, Baalc, Babam1, Babam2, Bacc1, Bace2, Bach1, Bad, Bag2, Bag6, Baiap2l2, Baiap3, Bak1, Bambi, Banf1, Banp, Bap1, Bard1, Baz1a, Baz1b,
Baz2a, Baz2b, BB014433, Bbc3, Bbof1, Bbs10, Bbs9, Bbx, BC024139, BC024978, BC029722, BC048562, Bcan, Bcar3, Bcas3, Bcat2, Bccip, Bcdin3d, Bche, Bckdha, Bckdhb, Bckdk, Bcl10, Bcl2l1, Bcl2l11,
Bcl2l12, Bcl2l13, Bcl6, Bcl6b, Bcl7a, Bcl7b, Bcl7c, Bcl9, Bcl9l, Bclaf3, Bcorl1, Bdh2, Bean1, Becn1, Begain, Bend3, Bend6, Best1, Bet1, Bet1l, Bex1, Bfar, Bfsp2, Bglap2, Bgn,
Bhlhe22, Bhlhe41, Bhmt, Bicd1, Bicd2, Bicdl1, Bicral, Bid, Bin3, Birc2, Birc3, Birc6, Bivm, Blcap, Blm, Blmh, Blnk, Bloc1s1, Bloc1s4, Bloc1s5, Bloc1s6, Bltp1, Bltp3b, Blvra, Blvrb,
Blzf1, Bmf, Bmp2k, Bmp8a, Bmpr1b, Bmpr2, Bms1, Bnc2, Bnip2, Bnip3, Bnip3l, Boc, Bod1, Bod1l, Bok, Bola1, Bola2, Bola3, Bop1, Borcs5, Borcs7, Borcs8, Bphl, Bpifa6, Bpifc,
Bpnt1, Bpnt2, Bptf, Braf, Brap, Brca1, Brca2, Brcc3, Brd10, Brd2, Brd7, Brd8, Brdt, Brf1, Brf2, Bri3, Bri3bp, Brix1, Brms1, Brms1l, Brox, Brpf1, Brpf3, Brsk1, Brsk2,
Brwd3, Bscl2, Bsdc1, Bsg, Bspry, Bst1, Btaf1, Btbd10, Btbd19, Btbd3, Btbd6, Btbd8, Btbd9, Btc, Btf3, Btg1, Btn1a1, Btn2a2, Btnl10, Btrc, Bub1b, Bub3, Bud23, Bud31, C030005K15Rik,
C130050O18Rik, C1d, C1galt1, C1galt1c1, C1qa, C1qbp, C1ql3, C1ql4, C1qtnf1, C1qtnf2, C1qtnf3, C1qtnf5, C1qtnf6, C1ra, C1rl, C2, C2cd2, C2cd3, C2cd5, C3, C7, C9, Ca11, Ca13, Ca14,
Ca3, Ca7, Ca9, Caap1, Cab39, Cabin1, Cables2, Cabp1, Cabyr, Cachd1, Cacna1b, Cacna1c, Cacna1g, Cacna1s, Cacna2d1, Cacna2d4, Cacnb1, Cacnb2, Cacnb3, Cacng1, Cacng2, Cacng7, Cacul1, Cadm1, Cadm4,
Cage1, Calcoco1, Calcrl, Cald1, Calhm5, Calm1, Calm2, Calm3, Calr, Calr3, Calu, Camk1, Camk2a, Camk2d, Camk2g, Camk2n1, Camkk2, Camkmt, Caml, Camp, Camsap2, Camta1, Camta2, Cand1, Cand2,
Cant1, Canx, Cap1, Capn1, Capn10, Capn3, Capn5, Capn6, Capn8, Capns1, Caprin2, Caps2, Capza2, Capzb, Card10, Card9, Carf, Carhsp1, Carm1, Carmil1, Carnmt1, Carns1, Cars1, Casc3, Cask,
Casp1, Casp12, Casp2, Casp3, Casp6, Casp7, Casp8, Casq1, Casq2, Cast, Castor2, Casz1, Cat, Catip, Catsper1, Catsper2, Catspere2, Cav1, Cav2, Cavin2, Cavin4, Cbarp, Cbfa2t2, Cbfa2t3, Cbfb,
Cbl, Cblc, Cbll1, Cbln2, Cbln3, Cbr2, Cbr3, Cbr4, Cbx1, Cbx4, Cbx5, Cbx7, Cbx8, Cc2d1a, Cc2d1b, Cc2d2a, Ccar1, Ccar2, Ccbe1, Ccdc102a, Ccdc107, Ccdc112, Ccdc117, Ccdc12, Ccdc124,
Ccdc13, Ccdc134, Ccdc136, Ccdc137, Ccdc14, Ccdc141, Ccdc146, Ccdc148, Ccdc15, Ccdc150, Ccdc157, Ccdc159, Ccdc162, Ccdc163, Ccdc167, Ccdc17, Ccdc170, Ccdc171, Ccdc174, Ccdc177, Ccdc179, Ccdc18, Ccdc180, Ccdc184, Ccdc186,
Ccdc191, Ccdc192, Ccdc22, Ccdc24, Ccdc25, Ccdc28a, Ccdc34, Ccdc38, Ccdc39, Ccdc40, Ccdc42, Ccdc50, Ccdc51, Ccdc57, Ccdc59, Ccdc6, Ccdc61, Ccdc63, Ccdc66, Ccdc71, Ccdc73, Ccdc77, Ccdc80, Ccdc83, Ccdc85b,
Ccdc86, Ccdc87, Ccdc88c, Ccdc9, Ccdc91, Ccdc92, Ccdc92b, Ccdc93, Ccdc97, Ccl2, Ccl6, Ccl7, Ccm2, Ccn2, Ccn3, Ccn5, Ccna2, Ccnb1, Ccnc, Ccnd1, Ccnd3, Ccne1, Ccne2, Ccnf, Ccng1,
Ccng2, Ccnh, Ccni, Ccnj, Ccnl1, Ccno, Ccnt1, Ccnt2, Ccnyl1, Ccp110, Ccpg1, Ccr6, Ccs, Ccsap, Ccser2, Cct2, Cct4, Cct5, Cct7, Cct8, Ccz1, Cd109, Cd151, Cd164, Cd180,
Cd1d1, Cd247, Cd27, Cd274, Cd28, Cd2ap, Cd2bp2, Cd300e, Cd300ld3, Cd320, Cd37, Cd44, Cd55, Cd59a, Cd6, Cd63, Cd80, Cd9, Cd99l2, Cda, Cdan1, Cdc123, Cdc14a, Cdc14b, Cdc20,
Cdc20b, Cdc25b, Cdc25c, Cdc26, Cdc37, Cdc37l1, Cdc40, Cdc42, Cdc42bpa, Cdc42bpg, Cdc42ep2, Cdc42ep3, Cdc42se1, Cdc42se2, Cdc45, Cdc50a, Cdc5l, Cdc6, Cdc7, Cdc73, Cdca2, Cdca3, Cdca5, Cdca7, Cdca8,
Cdh10, Cdh11, Cdh13, Cdh15, Cdh18, Cdh2, Cdh23, Cdh6, Cdipt, Cdiptos, Cdk1, Cdk11b, Cdk12, Cdk14, Cdk18, Cdk19, Cdk2, Cdk20, Cdk2ap1, Cdk2ap2, Cdk5, Cdk5r1, Cdk5r2, Cdk5rap1, Cdk5rap2,
Cdk5rap3, Cdk6, Cdk7, Cdk8, Cdk9, Cdkal1, Cdkl2, Cdkl3, Cdkl5, Cdkn1a, Cdkn2a, Cdkn2aip, Cdkn2c, Cdnf, Cdo1, Cdon, Cdpf1, Cdr2, Cds2, Cdsn, Cdv3, Ceacam10, Cebpd, Cebpz, Cebpzos,
Cecr2, Celf1, Celf2, Celf5, Celf6, Celsr3, Cemip, Cemip2, Cenpb, Cenpc1, Cenpe, Cenpi, Cenpk, Cenpl, Cenpn, Cenpp, Cenpq, Cenps, Cenpu, Cenpw, Cep104, Cep112, Cep120, Cep126, Cep128,
Cep135, Cep152, Cep162, Cep164, Cep170, Cep250, Cep290, Cep295, Cep41, Cep57, Cep57l1, Cep68, Cep70, Cep72, Cep76, Cep85, Cep85l, Cep97, Cept1, Cer1, Cercam, Cerkl, Cers2, Cers5, Cers6,
Cert1, Ces2b, Ces2g, Ces4a, Cetn4, Cfap100, Cfap119, Cfap126, Cfap157, Cfap184, Cfap20, Cfap206, Cfap20dc, Cfap210, Cfap221, Cfap251, Cfap263, Cfap299, Cfap300, Cfap36, Cfap44, Cfap45, Cfap46, Cfap47, Cfap52,
Cfap53, Cfap54, Cfap61, Cfap69, Cfap70, Cfap74, Cfap97, Cfap97d1, Cfdp1, Cfl1, Cfl2, Cflar, Cftr, Cggbp1, Cgnl1, Cgrrf1, Ch25h, Chac2, Chadl, Chaf1a, Champ1, Chchd1, Chchd2, Chchd3, Chchd5,
Chchd7, Chd1, Chd1l, Chd2, Chd3, Chd7, Chd8, Chd9, Chdh, Chek1, Chek2, Cherp, Chfr, Chic1, Chic2, Chid1, Chka, Chkb, Chmp1a, Chmp1b2, Chmp3, Chmp6, Chn1, Chn2, Chodl,
Chordc1, Chp1, Chpf, Chpf2, Chpt1, Chrd, Chrdl2, Chrm4, Chrna1, Chrna7, Chrnb1, Chrnb2, Chrnb4, Chrnd, Chrng, Chst10, Chst11, Chst12, Chst14, Chst7, Chsy1, Chsy3, Chtf18, Chtop, Chuk,
Churc1, Ciao1, Ciao3, Cib1, Cibar1, Cibar2, Cic, Cideb, Ciita, Cilk1, Cilp, Cinp, Cip2a, Cipc, Cirbp, Cirsr, Cisd1, Cisd3, Cish, Cit, Cited1, Cited2, Ciz1, Ckap2, Ckap4,
Ckap5, Cklf, Ckm, Cks2, Clasp1, Clasp2, Clasrp, Clba1, Clca3a1, Clcc1, Clcf1, Clcn1, Clcn3, Clcn4, Clcn5, Clcn6, Clcn7, Clcnkb, Cldn1, Cldn10, Cldn12, Cldn19, Cldnd1, Clec16a, Clec2d,
Clec2h, Clec3b, Clec4g, Clic1, Clip1, Clip2, Clk1, Clk2, Clk3, Cln3, Cln6, Cln8, Clns1a, Clp1, Clpb, Clpp, Clptm1l, Clpx, Clrn1, Clta, Cltc, Clu, Cluh, Clybl, Cmah,
Cmas, Cmbl, Cmc1, Cmc2, Cmc4, Cmip, Cmpk1, Cmss1, Cmtm6, Cmtr1, Cmtr2, Cnbd2, Cnbp, Cnep1r1, Cnga1, Cnih4, Cnksr1, Cnn3, Cnnm2, Cnnm3, Cnnm4, Cnot1, Cnot10, Cnot11, Cnot12,
Cnot4, Cnot6, Cnot6l, Cnot7, Cnot8, Cnot9, Cnp, Cnppd1, Cnpy2, Cnpy3, Cnpy4, Cnst, Cntd1, Cntfr, Cntnap1, Cntnap2, Cntnap5a, Cntrl, Cntrob, Coa4, Coa5, Coa7, Coasy, Cobll1, Cog1,
Cog2, Cog3, Cog4, Cog5, Cog8, Coil, Col12a1, Col16a1, Col18a1, Col1a2, Col23a1, Col26a1, Col27a1, Col2a1, Col3a1, Col4a2, Col5a3, Col6a1, Col7a1, Col8a1, Colec11, Colgalt1, Commd1, Commd1b, Commd2,
Commd3, Commd4, Commd5, Commd7, Commd8, Commd9, Comtd1, Cop1, Copa, Copb1, Cope, Copg1, Copg2, Coprs, Cops3, Cops4, Cops5, Cops6, Cops7a, Cops7b, Cops8, Cops9, Copz1, Coq10b, Coq2,
Coq3, Coq4, Coq5, Coq8a, Coq8b, Coro1a, Coro1b, Coro1c, Coro2a, Coro2b, Coro6, Coro7, Cotl1, Cox10, Cox15, Cox16, Cox17, Cox18, Cox19, Cox20, Cox4i1, Cox4i2, Cox5a, Cox6b1, Cox6c,
Cox7a2, Cox7a2l, Cox8a, Cox8b, Coxfa4, Coxfa4l3, Cp, Cpa2, Cpa5, Cpa6, Cpap, Cpd, Cpeb1, Cpeb2, Cpeb3, Cpeb4, Cped1, Cplane1, Cpne1, Cpne2, Cpne3, Cpne4, Cpne5, Cpne8, Cpne9,
Cpsf1, Cpsf2, Cpsf3, Cpsf4, Cpsf6, Cpt1a, Cpt1c, Cptp, Cpz, Cr2, Cracd, Cracr2a, Cramp1, Crat, Crbn, Crcp, Creb1, Creb3l1, Creb3l2, Creb5, Crebl2, Crebrf, Crebzf, Creg1, Creld1,
Creld2, Crem, Crip1, Crip2, Crisp2, Crispld2, Crkl, Crlf3, Crls1, Crmp1, Crppa, Crtc2, Cry1, Cry2, Cryaa, Cryab, Cryba1, Cryba2, Cryba4, Crybg2, Crygn, Cryl1, Cryz, Cryzl1, Cryzl2,
Cs, Csdc2, Csde1, Cse1l, Csf1, Csgalnact1, Csgalnact2, Csk, Csn3, Csnk1a1, Csnk1d, Csnk1g1, Csnk1g2, Csnk1g3, Csnk2b, Cspp1, Csrnp1, Csrnp3, Csrp1, Csrp2, Cst3, Cstb, Cstdc2, Cstf2, Cstf2t,
Ctbp1, Ctbp2, Ctc1, Ctdnep1, Ctdp1, Ctdsp1, Cth, Ctla2a, Ctla2b, Ctnna3, Ctnnal1, Ctnnb1, Ctnnbip1, Ctnnbl1, Ctnnd1, Ctns, Ctps1, Ctps2, Ctr9, Cts8, Ctsa, Ctsb, Ctsd, Ctse, Ctsf,
Ctsh, Ctso, Cttn, Cttnbp2, Cttnbp2nl, Ctu1, Ctu2, Ctxn2, Ctxnd1, Cubn, Cuedc1, Cuedc2, Cul4a, Cul4b, Cul5, Cul7, Cul9, Cux1, Cux2, Cwc15, Cwc22, Cwf19l1, Cwf19l2, Cx3cl1, Cxcl1,
Cxcl10, Cxcl11, Cxcl16, Cxcr4, Cyb561, Cyb561a3, Cyb561d1, Cyb561d2, Cyb5a, Cyb5d1, Cyb5d2, Cyb5r4, Cybc1, Cycs, Cyfip1, Cyld, Cym, Cyp1b1, Cyp20a1, Cyp27a1, Cyp2j6, Cyp2j9, Cyp2w1, Cyp39a1, Cyp3a13,
Cyp46a1, Cyp4f14, Cyp4f16, Cyp4f40, Cyp51, Cys1, Cystm1, Cyth1, Cyth2, Cyth3, Cytip, Czib, D16Ertd472e, D17H6S53E, D2hgdh, D3Ertd751e, D430041D05Rik, D5Ertd579e, D630036H23Rik, D630045J12Rik, D6Ertd527e, D7Ertd443e, D8Ertd738e, D930020B18Rik, Daam1,
Dab2, Dab2ip, Dach1, Dact3, Dad1, Daglb, Dalrd3, Dand5, Dap, Dap3, Dapk2, Dapk3, Dars1, Dars2, Daw1, Daxx, Dazap1, Dbf4, Dbh, Dbi, Dbil5, Dbn1, Dbndd1, Dbp, Dbr1,
Dbt, Dcaf1, Dcaf10, Dcaf11, Dcaf12, Dcaf13, Dcaf15, Dcaf17, Dcaf4, Dcaf5, Dcaf6, Dcaf8, Dcakd, Dcbld1, Dcbld2, Dcc, Dck, Dclk1, Dclk2, Dclre1a, Dclre1b, Dclre1c, Dcp1a, Dcp1b, Dcp2,
Dcph1, Dcps, Dcst1, Dctd, Dctn1, Dctn2, Dctn3, Dctn4, Dctn5, Dctn6, Dctpp1, Dcun1d1, Dcun1d2, Dcun1d3, Dcun1d4, Dcun1d5, Dcxr, Ddah2, Ddhd1, Ddhd2, Ddi2, Ddias, Ddit3, Ddit4, Ddn,
Ddo, Ddost, Ddr1, Ddr2, Ddrgk1, Ddt, Ddx1, Ddx10, Ddx11, Ddx18, Ddx19a, Ddx19b, Ddx20, Ddx21, Ddx23, Ddx24, Ddx25, Ddx27, Ddx41, Ddx46, Ddx47, Ddx49, Ddx50, Ddx52, Ddx54,
Ddx55, Ddx59, Ddx6, Ddx60, Deaf1, Decr2, Dedd, Dedd2, Def6, Defb28, Defb42, Degs1, Dennd10, Dennd11, Dennd1a, Dennd1b, Dennd2a, Dennd2b, Dennd2c, Dennd2d, Dennd4a, Dennd4b, Denr, Depdc1a, Depdc1b,
Depdc5, Depdc7, Deptor, Des, Desi2, Det1, Dexi, Dffb, Dgat2, Dgcr6, Dgcr8, Dgkb, Dgkd, Dgke, Dgkh, Dgkq, Dgkz, Dglucy, Dguok, Dhcr7, Dhdds, Dhps, Dhrs1, Dhrs11, Dhrs13,
Dhrs9, Dhx15, Dhx16, Dhx30, Dhx32, Dhx33, Dhx34, Dhx36, Dhx38, Dhx40, Dhx58, Dhx8, Dhx9, Diablo, Diaph1, Diaph2, Diaph3, Dicer1, Dido1, Dimt1, Dio2, Dip2a, Dip2b, Dip2c, Dipk1a,
Diras2, Disp1, Disp2, Dixdc1, Dkc1, Dkk1, Dkk2, Dlat, Dlc1, Dld, Dlg2, Dlg3, Dlg4, Dlgap1, Dlgap4, Dlgap5, Dll1, Dll3, Dlst, Dlx1, Dlx2, Dlx4, Dmac1, Dmac2, Dmap1,
Dmbx1, Dmd, Dmpk, Dmrt2, Dmtf1, Dmwd, Dmxl1, Dmxl2, Dnaaf1, Dnaaf19, Dnaaf3, Dnaaf5, Dnah17, Dnai1, Dnai2, Dnai7, Dnaja1, Dnaja2, Dnaja3, Dnajb1, Dnajb12, Dnajb14, Dnajb5, Dnajb6, Dnajb9,
Dnajc1, Dnajc10, Dnajc11, Dnajc12, Dnajc13, Dnajc14, Dnajc15, Dnajc16, Dnajc18, Dnajc2, Dnajc22, Dnajc28, Dnajc30, Dnajc4, Dnajc5, Dnajc5b, Dnajc7, Dnajc8, Dnajc9, Dnal4, Dnali1, Dnase1l1, Dnase2a, Dner, Dnhd1,
Dnlz, Dnm1, Dnm3, Dnmt3l, Dnpep, Dnttip2, Dock1, Dock10, Dock4, Dock5, Dock6, Dock8, Dohh, Dok6, Dolk, Donson, Dop1a, Dop1b, Dot1l, Dpagt1, Dpcd, Dpep1, Dpf2, Dpf3, Dph1,
Dph2, Dph3, Dph5, Dph6, Dpm2, Dpm3, Dpp3, Dpp4, Dpp6, Dpp7, Dpp8, Dpp9, Dpt, Dpy19l3, Dpy19l4, Dpyd, Dpysl2, Dpysl3, Dpysl4, Dram1, Dram2, Drap1, Drc10, Drc11, Drc12,
Drc2, Drc3, Drd4, Drg2, Drgx, Dscc1, Dsn1, Dst, Dtd1, Dtd2, Dtl, Dtnb, Dtwd2, Dtx2, Dtx3, Dtx4, Dtymk, Duox2, Duoxa1, Duoxa2, Dus1l, Dus2, Dus4l, Dusp1, Dusp12,
Dusp13, Dusp14, Dusp15, Dusp16, Dusp19, Dusp23, Dusp28, Dusp29, Dusp3, Dusp5, Dusp6, Dusp7, Dusp8, Dut, Dux, Duxbl1, Dvl1, Dvl2, Dvl3, Dxo, Dym, Dync1h1, Dync1i2, Dync1li1, Dync2h1,
Dync2i1, Dync2li1, Dynll1, Dynll2, Dynlrb1, Dynlt1, Dynlt2b, Dynlt3, Dynlt4, Dyrk1b, Dyrk2, Dysf, Dzank1, Dzip1, Dzip3, E030025P04Rik, E030030I06Rik, E130116L18Rik, E130208F15Rik, E2f1, E2f2, E2f3, E2f4, E2f7, E4f1,
Eaf2, Eapp, Ebag9, Ebf1, Ebf3, Ece2, Ech1, Echdc1, Echdc2, Echdc3, Echs1, Eci2, Ecm1, Ecscr, Ect2, Edaradd, Edc3, Edc4, Edem2, Edem3, Edil3, Edn1, Edrf1, Eed, Eef1a1,
Eef1akmt2, Eef1akmt4, Eef1b2, Eef1d, Eef1e1, Eef1g, Eef2, Eef2k, Eefsec, Eeig1, Eeig2, Eepd1, Efcab11, Efcab14, Efcab7, Efcc1, Efemp2, Efhb, Efl1, Efna1, Efnb1, Efnb3, Efr3b, Eftud2, Egf,
Egflam, Egfr, Egln1, Egln3, Egr2, Ehbp1, Ehd1, Ehd2, Ehd3, Ehd4, Ehmt1, Ehmt2, Ei24, Eid2b, Eif1, Eif1ad, Eif1ax, Eif2a, Eif2ak1, Eif2ak4, Eif2b2, Eif2d, Eif2s1, Eif2s2, Eif2s3x,
Eif3a, Eif3b, Eif3c, Eif3d, Eif3f, Eif3g, Eif3h, Eif3i, Eif3m, Eif4a1, Eif4e, Eif4e2, Eif4e3, Eif4ebp1, Eif4ebp2, Eif4enif1, Eif4g1, Eif4g2, Eif5, Eif5a, Eif5a2, Eif5b, Eif6, Eipr1, Elac1,
Elac2, Elapor1, Elapor2, Elavl2, Elf2, Elf3, Elf4, Elf5, Elk1, Elk3, Ell, Ell2, Elmo1, Elmo2, Elmo3, Elmod2, Eloa, Elob, Elobl, Eloc, Elof1, Elovl1, Elovl2, Elovl3, Elovl5,
Elovl6, Elp2, Elp3, Elp5, Elp6, Emc1, Emc10, Emc3, Emc4, Emc6, Emc7, Emc8, Emd, Eme1, Eme2, Emg1, Emid1, Emilin1, Eml1, Eml2, Eml4, Eml6, Emp2, Emp3, Emsy,
Emx2, Enah, Enc1, Endod1, Endog, Endou, Endov, Eng, Engase, Enkd1, Enkur, Eno1, Enoph1, Enox1, Enox2, Enpep, Enpp2, Enpp3, Enpp5, Enpp6, Ensa, Entpd1, Entpd5, Entpd6, Entpd7,
Entrep2, Eny2, Eogt, Eomes, Ep300, Ep400, Epb41, Epb41l1, Epb41l2, Epb41l4a, Epb41l4b, Epb41l5, Epc1, Epc2, Epdr1, Epg5, Epha1, Epha2, Epha3, Epha6, Epha7, Ephb1, Ephb2, Ephb3, Ephb4,
Ephb6, Ephx1, Epm2a, Epn1, Epn2, Epo, Epop, Eprs1, Eps15, Eps15l1, Eps8, Eps8l2, Erbb2, Erbb3, Erbin, Erc2, Ercc1, Ercc2, Ercc3, Ercc4, Ercc6, Ercc6l, Ereg, Erfe, Erg28,
Ergic1, Ergic2, Ergic3, Erh, Eri2, Eri3, Erich1, Erich3, Erich6, Erlec1, Erlin1, Erlin2, Ermp1, Ero1a, Ero1b, Erp29, Erp44, Errfi1, Esam, Esco1, Esco2, Esd, Esf1, Espl1, Espn,
Esr1, Esr2, Esrra, Ess2, Esyt3, Etaa1, Etf1, Etfb, Etfbkmt, Etfdh, Etfrf1, Etl4, Etnk1, Etnk2, Ets1, Ets2, Etv1, Etv3, Etv4, Etv5, Eva1c, Evc2, Evi2a, Evi2b, Evl,
Ewsr1, Exd1, Exd2, Exo1, Exo5, Exoc1, Exoc2, Exoc3l4, Exoc4, Exoc6, Exoc6b, Exoc7, Exosc1, Exosc2, Exosc3, Exosc5, Exosc7, Exosc8, Exosc9, Exph5, Ext1, Ext2, Extl3, Eya1, Eya3,
Ezh1, Ezh2, F11, F2r, F2rl1, F2rl3, F8, Fa2h, Faah, Faap100, Faap20, Fabp12, Fabp5, Fabp7, Fadd, Fads1, Faf1, Faf2, Fah, Fahd2a, Fam107b, Fam110a, Fam110b, Fam111a, Fam114a1,
Fam117a, Fam120c, Fam124b, Fam133b, Fam135a, Fam13a, Fam151b, Fam161a, Fam162a, Fam167a, Fam168a, Fam168b, Fam171a1, Fam171a2, Fam174c, Fam178b, Fam180a, Fam185a, Fam187b, Fam193a, Fam193b, Fam199x, Fam204a, Fam20a, Fam20b,
Fam216a, Fam219a, Fam219b, Fam221a, Fam222b, Fam227b, Fam229b, Fam234a, Fam241a, Fam32a, Fam3a, Fam3c, Fam50a, Fam53a, Fam53b, Fam76a, Fam76b, Fam78a, Fam8a1, Fam90a1b, Fam91a1, Fam98a, Fam98b, Fan1, Fanca,
Fancb, Fancc, Fancd2, Fance, Fancg, Fanci, Fancl, Fap, Far1, Farp1, Farp2, Fars2, Farsa, Farsb, Fas, Fasn, Fastk, Fastkd1, Fastkd2, Fastkd3, Fastkd5, Fat1, Fau, Faxc, Faxdc2,
Fbf1, Fbl, Fblim1, Fbll1, Fbln1, Fbln5, Fbln7, Fbn1, Fbrsl1, Fbxl12, Fbxl13, Fbxl14, Fbxl17, Fbxl18, Fbxl19, Fbxl2, Fbxl20, Fbxl3, Fbxl7, Fbxl8, Fbxl9, Fbxo10, Fbxo16, Fbxo21, Fbxo22,
Fbxo28, Fbxo3, Fbxo32, Fbxo33, Fbxo34, Fbxo36, Fbxo38, Fbxo4, Fbxo40, Fbxo41, Fbxo42, Fbxo46, Fbxo47, Fbxo48, Fbxo5, Fbxo6, Fbxo7, Fbxo9, Fbxw10, Fbxw11, Fbxw17, Fbxw2, Fbxw4, Fbxw7, Fbxw8,
Fbxw9, Fcf1, Fcgrt, Fchsd1, Fchsd2, Fcna, Fcor, Fdps, Fdx1, Fdx2, Fdxacb1, Fdxr, Fech, Fem1a, Fem1b, Fem1c, Fen1, Fer1l4, Fermt2, Ferry3, Fetub, Fez1, Fez2, Fgd3, Fgd4,
Fgd5, Fgd6, Fgf1, Fgf13, Fgf14, Fgf15, Fgf22, Fgf5, Fgf9, Fgfr1, Fgfr1op2, Fgfr2, Fgfr3, Fgfr4, Fgfrl1, Fggy, Fgl2, Fh1, Fhdc1, Fhip2a, Fhl1, Fhl2, Fhl3, Fhod3, Fig4,
Fign, Fignl1, Filip1, Filip1l, Fimp1, Fip1l1, Fis1, Fitm2, Fiz1, Fkbp10, Fkbp14, Fkbp15, Fkbp1a, Fkbp3, Fkbp4, Fkbp5, Fkbp7, Fkbp8, Fkbp9, Fkbpl, Flacc1, Flad1, Flcn, Fli1, Flii,
Flna, Flnb, Flnc, Flot1, Flot2, Flrt2, Flt3l, Flvcr2, Flywch1, Fmc1, Fmn1, Fmn2, Fmnl1, Fmnl3, Fmo4, Fmr1, Fn3k, Fn3krp, Fnbp1, Fndc1, Fndc11, Fndc3a, Fndc3b, Fndc7, Fndc8,
Fnip1, Fnip2, Fnta, Fntb, Focad, Fosb, Fosl1, Fosl2, Foxa3, Foxc2, Foxd2, Foxf2, Foxj1, Foxk1, Foxk2, Foxm1, Foxn2, Foxn3, Foxo1, Foxo3, Foxo4, Foxo6, Foxp1, Foxp2, Foxp4,
Foxred2, Foxs1, Fpgs, Fpgt, Fra10ac1, Frat1, Frat2, Frk, Frmd4a, Frmd4b, Frmd5, Frmd8, Frmpd1, Frmpd3, Frs2, Frs3, Fryl, Frzb, Fscn1, Fst, Fstl1, Fstl3, Ftdc1, Fth1, Ftsj1,
Ftsj3, Fubp1, Fubp3, Fuca1, Fundc1, Fundc2, Fuom, Furin, Fus, Fut1, Fut10, Fut4, Fut8, Fuz, Fv1, Fxn, Fxr1, Fyb1, Fyco1, Fyn, Fyttd1, Fzd1, Fzd2, Fzd4, Fzd5,
Fzr1, G0s2, G2e3, G430095P16Rik, G6pc3, Gaa, Gab1, Gab3, Gabarap, Gabarapl1, Gabarapl2, Gabbr1, Gabpb2, Gabra1, Gabrr2, Gad1, Gad2, Gadd45a, Gadd45b, Gadd45g, Gak, Gal3st1, Gale, Galk2, Galns,
Galnt1, Galnt10, Galnt11, Galnt13, Galnt15, Galnt18, Galnt2, Galnt4, Galnt9, Galntl5, Galntl6, Galr3, Gan, Ganab, Ganc, Gap43, Gapdh, Gapdhs, Gapvd1, Gar1, Garem1, Garem2, Garin1a, Garin1b, Garin5a,
Garnl3, Garre1, Gars1, Gart, Gas1, Gas2, Gas2l1, Gas2l3, Gask1a, Gask1b, Gata2, Gata3, Gata4, Gata6, Gatad2a, Gatad2b, Gatb, Gatc, Gatd3a, Gatm, Gba1, Gba2, Gbf1, Gbp11, Gbp2,
Gbp4, Gbp5, Gbp7, Gbp8, Gca, Gcat, Gcc1, Gcc2, Gcdh, Gcfc2, Gclc, Gclm, Gcn1, Gcnt1, Gcnt2, Gcnt4, Gcsh, Gda, Gde1, Gdf11, Gdf5, Gdf9, Gdi1, Gdnf, Gdpd1,
Gdpd2, Gdpd5, Gdpgp1, Gem, Gemin2, Gemin4, Gemin5, Gemin6, Gemin7, Gemin8, Gen1, Get1, Get3, Get4, Gfap, Gfi1b, Gfm1, Gfm2, Gfod1, Gfra1, Gfus, Gga1, Gga2, Ggact, Ggcx,
Ggnbp1, Ggnbp2, Ggps1, Ggt1, Ggt5, Ggt6, Ggt7, Ggta1, Gh, Ghitm, Ghr, Ghrh, Gid8, Gigyf2, Gimap8, Gin1, Ginm1, Gins1, Gins2, Gins3, Gins4, Gipc1, Gipc2, Git1, Git2,
Gja4, Gjc2, Gk5, Glb1, Glce, Gle1, Glg1, Gli1, Gli2, Glipr1, Glipr1l1, Glipr2, Glis1, Glis2, Glis3, Glmn, Glmp, Glod4, Glrb, Glrx, Glrx2, Glrx3, Glrx5, Gls, Gls2,
Glt28d2, Glt6d2, Glt8d2, Gltp, Glud1, Glul, Glyr1, Gm10549, Gm10644, Gm10699, Gm10941, Gm10974, Gm11042, Gm11175, Gm11444, Gm11992, Gm12258, Gm13275, Gm13278, Gm14137, Gm14322, Gm14325, Gm14326, Gm14403, Gm15517,
Gm17268, Gm17349, Gm17472, Gm19426, Gm19684, Gm20390, Gm20422, Gm20431, Gm20441, Gm20449, Gm20458, Gm20661, Gm20696, Gm20708, Gm20715, Gm21969, Gm21974, Gm21976, Gm21981, Gm21985, Gm21992, Gm2237, Gm26596, Gm266, Gm26620
